# esophagus squamous cell carcinoma

Organism: Danio rerio
Source: Alliance of Genome Resources disease annotations
Evidence codes: IEA electronic annotation

An esophageal carcinoma that derives from epithelial squamous cells located in the esophagus.

Associated genes (147):
- mmp2 (matrix metallopeptidase 2): marker via orthology, IEA based on MMP2 (Hsa)
- gpx3 (glutathione peroxidase 3): implicated via orthology, IEA based on GPX3 (Hsa)
- htra1a (HtrA serine peptidase 1a): marker via orthology, IEA based on HTRA1 (Hsa)
- clptm1l (CLPTM1 like): implicated via orthology, IEA based on CLPTM1L (Hsa) | marker via orthology, IEA based on CLPTM1L (Hsa)
- brca2 (BRCA2 DNA repair associated): implicated via orthology, IEA based on BRCA2 (Hsa)
- runx2a (RUNX family transcription factor 2a): marker via orthology, IEA based on RUNX2 (Hsa)
- ptch1 (patched 1): marker via orthology, IEA based on PTCH1 (Hsa)
- zgc:158846 (zgc:158846): marker via orthology, IEA based on KRT7 (Hsa)
- bmp6 (bone morphogenetic protein 6): marker via orthology, IEA based on BMP6 (Hsa)
- mmp14b (matrix metallopeptidase 14b (membrane-inserted)): marker via orthology, IEA based on MMP14 (Hsa)
- ercc1 (ERCC excision repair 1, endonuclease non-catalytic subunit): marker via orthology, IEA based on ERCC1 (Hsa)
- chrnb5a (cholinergic receptor, nicotinic, beta 5a): marker via orthology, IEA based on CHRNB4 (Hsa)
- kmt2d (lysine methyltransferase 2D): implicated via orthology, IEA based on KMT2D (Hsa)
- mhc1uba (major histocompatibility complex class I UBA): marker via orthology, IEA based on AZGP1 (Hsa)
- casp8 (caspase 8, apoptosis-related cysteine peptidase): marker via orthology, IEA based on CASP8 (Hsa)
- mgmt (O-6-methylguanine-DNA methyltransferase): implicated via orthology, IEA based on MGMT (Hsa)
- wwox (WW domain containing oxidoreductase): implicated via orthology, IEA based on WWOX (Hsa)
- dab2ipb (DAB2 interacting protein b): marker via orthology, IEA based on DAB2IP (Hsa)
- kdm5bb (lysine demethylase 5Bb): marker via orthology, IEA based on KDM5B (Hsa)
- dnmt3bb.3 (DNA methyltransferase beta, tandem duplicate b.3): marker via orthology, IEA based on DNMT3B (Hsa)
- dnmt3bb.1 (DNA methyltransferase 3 beta, tandem duplicate b.1): marker via orthology, IEA based on DNMT3B (Hsa)
- tet3 (tet methylcytosine dioxygenase 3): marker via orthology, IEA based on TET3 (Hsa)
- spen (spen family transcriptional repressor): implicated via orthology, IEA based on SPEN (Hsa)
- akt1 (AKT serine/threonine kinase 1): marker via orthology, IEA based on AKT1 (Hsa)
- calr3a (calreticulin 3a): implicated via orthology, IEA based on CALR (Hsa)
- cxcr4b (C-X-C motif chemokine receptor 4b): marker via orthology, IEA based on CXCR4 (Hsa)
- kdm4c (lysine demethylase 4C): implicated via orthology, IEA based on KDM4C (Hsa) | marker via orthology, IEA based on KDM4C (Hsa)
- mlh1 (mutL homolog 1, colon cancer, nonpolyposis type 2 (E. coli)): implicated via orthology, IEA based on MLH1 (Hsa)
- rictorb (RPTOR independent companion of MTOR, complex 2b): implicated via orthology, IEA based on RICTOR (Hsa) | marker via orthology, IEA based on RICTOR (Hsa)
- psmb9b (proteasome 20S subunit beta 9b): marker via orthology, IEA based on PSMB9 (Hsa)
- egfrb (epidermal growth factor receptor b (erythroblastic leukemia viral (v-erb-b) oncogene homolog, avian)): marker via orthology, IEA based on EGFR (Hsa)
- junba (JunB proto-oncogene, AP-1 transcription factor subunit a): marker via orthology, IEA based on JUNB (Hsa)
- htra1b (HtrA serine peptidase 1b): marker via orthology, IEA based on HTRA1 (Hsa)
- epb41l3a (erythrocyte membrane protein band 4.1 like 3a): implicated via orthology, IEA based on EPB41L3 (Hsa)
- tp53 (tumor protein p53): implicated via orthology, IEA based on TP53 (Hsa)
- tert (telomerase reverse transcriptase): implicated via orthology, IEA based on TERT (Hsa)
- socs1b (suppressor of cytokine signaling 1b): marker via orthology, IEA based on SOCS1 (Hsa)
- chrna5 (cholinergic receptor, nicotinic, alpha 5): marker via orthology, IEA based on CHRNA5 (Hsa) | implicated via orthology, IEA based on CHRNA5 (Hsa)
- dnmt3ba (DNA methyltransferase 3 beta, duplicate a): marker via orthology, IEA based on DNMT3B (Hsa)
- cyp24a1 (cytochrome P450 family 24 subfamily A member 1): implicated via orthology, IEA based on CYP24A1 (Hsa)
- setd5 (SET domain containing 5): marker via orthology, IEA based on SETD5 (Hsa)
- dcc (DCC netrin 1 receptor): implicated via orthology, IEA based on DCC (Hsa)
- tap2t (transporter associated with antigen processing, subunit type t, teleost specific): marker via orthology, IEA based on TAP2 (Hsa)
- ehmt2 (euchromatic histone lysine methyltransferase 2): marker via orthology, IEA based on EHMT2 (Hsa)
- dab2ipa (DAB2 interacting protein a): marker via orthology, IEA based on DAB2IP (Hsa)
- dnmt3bb.2 (DNA methyltransferase 3 beta, tandem duplicate b.2): marker via orthology, IEA based on DNMT3B (Hsa)
- mhc1zda (major histocompatibility complex class I ZDA): marker via orthology, IEA based on AZGP1 (Hsa)
- idh2 (isocitrate dehydrogenase (NADP(+)) 2): implicated via orthology, IEA based on IDH2 (Hsa)
- cyp1a (cytochrome P450, family 1, subfamily A): implicated via orthology, IEA based on CYP1A1 (Hsa)
- grb7 (growth factor receptor bound protein 7): marker via orthology, IEA based on GRB7 (Hsa)
- mhc1zca (major histocompatibility complex class I ZCA): marker via orthology, IEA based on AZGP1 (Hsa)
- epb41l3b (erythrocyte membrane protein band 4.1 like 3b): implicated via orthology, IEA based on EPB41L3 (Hsa)
- fanca (FA complementation group A): implicated via orthology, IEA based on FANCA (Hsa)
- fgfr4 (fibroblast growth factor receptor 4): implicated via orthology, IEA based on FGFR4 (Hsa)
- axin1 (axin 1): marker via orthology, IEA based on AXIN1 (Hsa)
- cyp1b1 (cytochrome P450 family 1 subfamily B member 1): marker via orthology, IEA based on Cyp1b1 (Rno)
- gstt1a (glutathione S-transferase theta 1a): implicated via orthology, IEA based on GSTT1 (Hsa)
- slc1a5 (solute carrier family 1 member 5): marker via orthology, IEA based on SLC1A5 (Hsa)
- lzts1 (leucine zipper, putative tumor suppressor 1): implicated via orthology, IEA based on LZTS1 (Hsa)
- pbx3a (pre-B-cell leukemia homeobox 3a): marker via orthology, IEA based on PBX3 (Hsa)
- jak2b (Janus kinase 2b): marker via orthology, IEA based on JAK2 (Hsa)
- ezh2 (enhancer of zeste 2 polycomb repressive complex 2 subunit): marker via orthology, IEA based on EZH2 (Hsa)
- gstp1.1 (glutathione S-transferase pi 1.1): implicated via orthology, IEA based on GSTP1 (Hsa)
- runx2b (RUNX family transcription factor 2b): marker via orthology, IEA based on RUNX2 (Hsa)
- mhc1uma (major histocompatibility complex class I UMA): marker via orthology, IEA based on AZGP1 (Hsa)
- map3k1 (mitogen-activated protein kinase kinase kinase 1, E3 ubiquitin protein ligase): implicated via orthology, IEA based on MAP3K1 (Hsa)
- egfra (epidermal growth factor receptor a (erythroblastic leukemia viral (v-erb-b) oncogene homolog, avian)): marker via orthology, IEA based on EGFR (Hsa)
- erbb4b (erb-b2 receptor tyrosine kinase 4b): marker via orthology, IEA based on ERBB4 (Hsa) | implicated via orthology, IEA based on ERBB4 (Hsa)
- pbx3b (pre-B-cell leukemia homeobox 3b): marker via orthology, IEA based on PBX3 (Hsa)
- fap (fibroblast activation protein, alpha): marker via orthology, IEA based on FAP (Hsa)
- wrap53 (WD repeat containing, antisense to TP53): marker via orthology, IEA based on WRAP53 (Hsa)
- col14a1b (collagen, type XIV, alpha 1b): implicated via orthology, IEA based on COL14A1 (Hsa)
- chrna7a (cholinergic receptor nicotinic alpha 7 subunit): marker via orthology, IEA based on CHRNA7 (Hsa) | implicated via orthology, IEA based on CHRNA7 (Hsa)
- azin1a (antizyme inhibitor 1a): implicated via orthology, IEA based on AZIN1 (Hsa)
- atm (ATM serine/threonine kinase): marker via orthology, IEA based on ATM (Hsa)
- dpp4 (dipeptidyl peptidase 4): marker via orthology, IEA based on DPP4 (Hsa), FAP (Hsa)
- gstm.2 (glutathione S-transferase mu tandem duplicate 2): implicated via orthology, IEA based on GSTM1 (Hsa)
- tnfaip3 (tumor necrosis factor, alpha-induced protein 3): marker via orthology, IEA based on TNFAIP3 (Hsa)
- psmb9a (proteasome 20S subunit beta 9a): marker via orthology, IEA based on PSMB9 (Hsa)
- jak2a (Janus kinase 2a): marker via orthology, IEA based on JAK2 (Hsa)
- efnb2b (ephrin B2b): marker via orthology, IEA based on EFNB2 (Hsa)
- tgfbr2b (transforming growth factor beta receptor 2b): implicated via orthology, IEA based on TGFBR2 (Hsa)
- pagr1 (PAXIP1 associated glutamate-rich protein 1): marker via orthology, IEA based on PAGR1 (Hsa)
- slc7a5 (solute carrier family 7 member 5): marker via orthology, IEA based on SLC7A5 (Hsa)
- kdm6a (lysine demethylase 6A): implicated via orthology, IEA based on KDM6A (Hsa) | marker via orthology, IEA based on KDM6A (Hsa)
- cxcl8b.1 (C-X-C motif chemokine ligand 8b, tandem duplicate 1): marker via orthology, IEA based on CXCL8 (Hsa)
- ephb4b (eph receptor B4b): marker via orthology, IEA based on EPHB4 (Hsa)
- calr (calreticulin): implicated via orthology, IEA based on CALR (Hsa)
- junbb (JunB proto-oncogene, AP-1 transcription factor subunit b): marker via orthology, IEA based on JUNB (Hsa)
- mbd4 (methyl-CpG binding domain protein 4): implicated via orthology, IEA based on MBD4 (Hsa)
- mmp14a (matrix metallopeptidase 14a (membrane-inserted)): marker via orthology, IEA based on MMP14 (Hsa)
- ptprt (protein tyrosine phosphatase receptor type T): implicated via orthology, IEA based on PTPRT (Hsa)
- bmi1b (BMI1 proto-oncogene, polycomb ring finger b): marker via orthology, IEA based on BMI1 (Hsa)
- tgfbr2a (transforming growth factor beta receptor 2a): implicated via orthology, IEA based on TGFBR2 (Hsa)
- chrnb4 (cholinergic receptor nicotinic beta 4 subunit): marker via orthology, IEA based on CHRNB4 (Hsa)
- erbb4a (erb-b2 receptor tyrosine kinase 4a): implicated via orthology, IEA based on ERBB4 (Hsa) | marker via orthology, IEA based on ERBB4 (Hsa)
- fat1a (FAT atypical cadherin 1a): implicated via orthology, IEA based on FAT1 (Hsa)
- kat2b (lysine acetyltransferase 2B): marker via orthology, IEA based on KAT2B (Hsa)
- tap2a (transporter associated with antigen processing, subunit type a): marker via orthology, IEA based on TAP2 (Hsa)
- cxcl8b.3 (C-X-C motif chemokine ligand 8b, tandem duplicate 3): marker via orthology, IEA based on CXCL8 (Hsa)
- krt8 (keratin 8): marker via orthology, IEA based on KRT7 (Hsa)
- socs1a (suppressor of cytokine signaling 1a): marker via orthology, IEA based on SOCS1 (Hsa)
- cxcl8a (C-X-C motif chemokine ligand 8a): marker via orthology, IEA based on CXCL8 (Hsa)
- mhc1zja (major histocompatibility complex class I ZJA): marker via orthology, IEA based on AZGP1 (Hsa)
- cbx8a (chromobox 8a): marker via orthology, IEA based on CBX8 (Hsa)
- cxcr4a (C-X-C motif chemokine receptor 4a): marker via orthology, IEA based on CXCR4 (Hsa)
- rnf6 (ring finger protein (C3H2C3 type) 6): implicated via orthology, IEA based on RNF6 (Hsa)
- cbx8b (chromobox 8b): marker via orthology, IEA based on CBX8 (Hsa)
- xrcc1 (X-ray repair complementing 1): implicated via orthology, IEA based on XRCC1 (Hsa)
- slc16a10 (solute carrier family 16 member 10): marker via orthology, IEA based on SLC16A10 (Hsa)
- kmt2cb (lysine methyltransferase 2Cb): implicated via orthology, IEA based on KMT2C (Hsa)
- mhc1zea (major histocompatibility complex class I ZEA): marker via orthology, IEA based on AZGP1 (Hsa)
- kdm6al (lysine (K)-specific demethylase 6A, like): marker via orthology, IEA based on KDM6A (Hsa) | implicated via orthology, IEA based on KDM6A (Hsa)
- ehmt1a (euchromatic histone lysine methyltransferase 1a): marker via orthology, IEA based on EHMT1 (Hsa)
- efnb2a (ephrin B2a): marker via orthology, IEA based on EFNB2 (Hsa)
- col14a1a (collagen, type XIV, alpha 1a): implicated via orthology, IEA based on COL14A1 (Hsa)
- gstt1b (glutathione S-transferase theta 1b): implicated via orthology, IEA based on GSTT1 (Hsa)
- ehmt1b (euchromatic histone lysine methyltransferase 1b): marker via orthology, IEA based on EHMT1 (Hsa)
- si:ch73-383l1.1 (si:ch73-383l1.1): implicated via orthology, IEA based on ERBB4 (Hsa) | marker via orthology, IEA based on ERBB4 (Hsa)
- foxa1 (forkhead box A1): implicated via orthology, IEA based on FOXA1 (Hsa)
- cdkn2 (cyclin dependent kinase inhibitor 2): implicated via orthology, IEA based on CDKN2B (Hsa)
- azin1b (antizyme inhibitor 1b): implicated via orthology, IEA based on AZIN1 (Hsa)
- gstm.1 (glutathione S-transferase mu, tandem duplicate 1): implicated via orthology, IEA based on GSTM1 (Hsa)
- xpo1a (exportin 1 (CRM1 homolog, yeast) a): marker via orthology, IEA based on XPO1 (Hsa)
- fubp1 (far upstream element binding protein 1): marker via orthology, IEA based on FUBP1 (Hsa)
- runx3 (RUNX family transcription factor 3): marker via orthology, IEA based on RUNX3 (Hsa)
- runx1 (RUNX family transcription factor 1): implicated via orthology, IEA based on RUNX1 (Hsa)
- mhc1zba (major histocompatibility complex class I ZBA): marker via orthology, IEA based on AZGP1 (Hsa)
- tap2c (transporter associated with antigen processing, subunit type c): marker via orthology, IEA based on TAP2 (Hsa)
- hoxb7a (homeobox B7a): marker via orthology, IEA based on HOXB7 (Hsa)
- bmi1a (BMI1 proto-oncogene, polycomb ring finger a): marker via orthology, IEA based on BMI1 (Hsa)
- gstp1.2 (glutathione S-transferase pi 1.2): implicated via orthology, IEA based on GSTP1 (Hsa)
- tap1 (transporter 1, ATP-binding cassette, sub-family B (MDR/TAP)): marker via orthology, IEA based on TAP1 (Hsa)
- fat1b (FAT atypical cadherin 1b): implicated via orthology, IEA based on FAT1 (Hsa)
- krt5 (keratin 5): marker via orthology, IEA based on KRT7 (Hsa)
- kmt2ca (lysine methyltransferase 2Ca): implicated via orthology, IEA based on KMT2C (Hsa)
- fes (FES proto-oncogene, tyrosine kinase): implicated via orthology, IEA based on FES (Hsa)
- ca12 (carbonic anhydrase 12): marker via orthology, IEA based on CA12 (Hsa)
- xpo1b (exportin 1 (CRM1 homolog, yeast) b): marker via orthology, IEA based on XPO1 (Hsa)
- sult1st4 (sulfotransferase family 1, cytosolic sulfotransferase 4): implicated via orthology, IEA based on SULT1A1 (Hsa)
- msh2 (mutS homolog 2 (E. coli)): implicated via orthology, IEA based on MSH2 (Hsa)
- rictora (RPTOR independent companion of MTOR, complex 2 a): marker via orthology, IEA based on RICTOR (Hsa) | implicated via orthology, IEA based on RICTOR (Hsa)
- ephb4a (eph receptor B4a): marker via orthology, IEA based on EPHB4 (Hsa)
- mhc1zfa (major histocompatibility complex class I ZFA): marker via orthology, IEA based on AZGP1 (Hsa)
- mmp9 (matrix metallopeptidase 9): marker via orthology, IEA based on MMP9 (Hsa)
- tet2 (tet methylcytosine dioxygenase 2): marker via orthology, IEA based on TET2 (Hsa) | implicated via orthology, IEA based on TET2 (Hsa)
- kdm5ba (lysine demethylase 5Ba): marker via orthology, IEA based on KDM5B (Hsa)

Identifier: DOID:3748
Synonyms: esophageal squamous cell carcinoma; oesophagus squamous cell carcinoma; SCC of esophagus; SCC of oesophagus; squamous cell carcinoma of esophagus
Parent terms: is a esophageal carcinoma; is a squamous cell carcinoma; is a Aerodigestive Tract Squamous Cell Carcinoma
